Organism: Gallus gallus
Source: Gene Ontology annotations
Aspect: molecular function
Evidence codes: IEA electronic annotation; ISS sequence or structural similarity

Genes annotated directly (5):
- TMEM63B (transmembrane protein 63B): enables, ISS; IEA
- PLTP: enables, IEA
- SCP2 (sterol carrier protein 2): enables, ISS
- ABCA3 (ATP binding cassette subfamily A member 3): enables, IEA
- PITPNB: enables, IEA

GO term: phosphatidylcholine transfer activity
Removes phosphatidylcholine from a membrane or a monolayer lipid particle, transports it through the aqueous phase while protected in a hydrophobic pocket, and brings it to an acceptor membrane or lipid particle.
Identifier: GO:0120019
Synonyms: phosphatidylcholine carrier activity
Parent terms: is a phospholipid transfer activity
